Squamous_cell_carcinoma_cell
Homo sapiens, Enrichr library Jensen TISSUES

Set type: genes or proteins expressed in a tissue or cell type
Resource: http://tissues.jensenlab.org/

Genes (20):
- AKTIP (AKT interacting protein)
- ANLN (anillin, actin binding protein)
- BAG1 (BAG cochaperone 1)
- CHMP4A (charged multivesicular body protein 4A)
- DCUN1D1 (defective in cullin neddylation 1 domain containing 1)
- DGAT2L6 (diacylglycerol O-acyltransferase 2 like 6)
- FGFR3 (fibroblast growth factor receptor 3)
- FUT3 (fucosyltransferase 3 (Lewis blood group))
- FUT6 (fucosyltransferase 6)
- LHFPL6 (LHFPL tetraspan subfamily member 6)
- LSP1 (lymphocyte specific protein 1)
- MFAP2 (microfibril associated protein 2)
- MFGE8 (milk fat globule EGF and factor V/VIII domain containing)
- MPPE1 (metallophosphoesterase 1)
- MPZL2 (myelin protein zero like 2)
- PDHA1 (pyruvate dehydrogenase E1 subunit alpha 1)
- SERPINB3 (serpin family B member 3)
- SH2D2A (SH2 domain containing 2A)
- SNAI2 (snail family transcriptional repressor 2)
- TYMP (thymidine phosphorylase)
